# Viral_Schlecht07_85genes

Organism: Homo sapiens
Source: GeneSigDB
Tissue: Viral
Study organism: Human
Platform: Custom cDNA Array
Source paper: PMID 17893858, Table3b1

Table 3b. List of named genes that are differentially expressed (with lower expression) genes in HPV16+ and HPV16? primary HNSCC tumours in never-smokers ?Fold change expressed as absolute difference in expression ratios (inverse log scale) between HPV+ and HPV? tumours. ? Genes also detected in the analysis of HPV+ and HPV? smokers. ? Genes specific to HPV+ oral and pharyngeal tumours in never-smokers. ? Genes also detected in the analysis of HPV16-E6-expressing tumours.

Genes (67):
- GNG11 (G protein subunit gamma 11)
- KLK6 (kallikrein related peptidase 6)
- HTR7 (5-hydroxytryptamine receptor 7)
- SPRR1B (small proline rich protein 1B)
- LRP11 (LDL receptor related protein 11)
- MX2 (MX dynamin like GTPase 2)
- IFIT1 (interferon induced protein with tetratricopeptide repeats 1)
- MSR1 (macrophage scavenger receptor 1)
- SYT7 (synaptotagmin 7)
- PRKACA (protein kinase cAMP-activated catalytic subunit alpha)
- OAS2 (2'-5'-oligoadenylate synthetase 2)
- SCEL (sciellin)
- MMP13 (matrix metallopeptidase 13)
- CHURC1 (churchill domain containing 1)
- POPDC3 (popeye domain cAMP effector 3)
- IL13 (interleukin 13)
- DYNC1I1 (dynein cytoplasmic 1 intermediate chain 1)
- RELN (reelin)
- KCNJ8 (potassium inwardly rectifying channel subfamily J member 8)
- GATA3 (GATA binding protein 3)
- IL13RA1 (interleukin 13 receptor subunit alpha 1)
- ATP7B (ATPase copper transporting beta)
- ITPR2 (inositol 1,4,5-trisphosphate receptor type 2)
- KCTD12 (potassium channel tetramerization domain containing 12)
- CPA4 (carboxypeptidase A4)
- VGLL1 (vestigial like family member 1)
- PHACTR2 (phosphatase and actin regulator 2)
- F2RL1 (F2R like trypsin receptor 1)
- LY6G6C (lymphocyte antigen 6 family member G6C)
- CDA (cytidine deaminase)
- PPID (peptidylprolyl isomerase D)
- CASP4 (caspase 4)
- MMP1 (matrix metallopeptidase 1)
- PRKCG (protein kinase C gamma)
- JAM2 (junctional adhesion molecule 2)
- SLC16A2 (solute carrier family 16 member 2)
- DMKN (dermokine)
- IFITM3 (interferon induced transmembrane protein 3)
- IFI6 (interferon alpha inducible protein 6)
- TPP2 (tripeptidyl peptidase 2)
- ITGA9 (integrin subunit alpha 9)
- DIP2B (DIP2 acetate--CoA ligase B (putative))
- KLK11 (kallikrein related peptidase 11)
- IFI44L (interferon induced protein 44 like)
- ITGA10 (integrin subunit alpha 10)
- CHMP3 (charged multivesicular body protein 3)
- AIM2 (absent in melanoma 2)
- FAM13C (family with sequence similarity 13 member C)
- C3 (complement C3)
- DSG3 (desmoglein 3)
- LY96 (lymphocyte antigen 96)
- CDSN (corneodesmosin)
- MAN1A1 (mannosidase alpha class 1A member 1)
- CXCL14 (C-X-C motif chemokine ligand 14)
- PYGL (glycogen phosphorylase L)
- DNAJC1 (DnaJ heat shock protein family (Hsp40) member C1)
- MFNG (MFNG O-fucosylpeptide 3-beta-N-acetylglucosaminyltransferase)
- ANGPT1 (angiopoietin 1)
- BST2 (bone marrow stromal cell antigen 2)
- MFAP3L (microfibril associated protein 3 like)
- PFN2 (profilin 2)
- NPTX1 (neuronal pentraxin 1)
- KLK10 (kallikrein related peptidase 10)
- GBX2 (gastrulation brain homeobox 2)
- IFITM1 (interferon induced transmembrane protein 1)
- SACK1A (scaffolding CK1 anchoring protein A)
- ST3GAL6 (ST3 beta-galactoside alpha-2,3-sialyltransferase 6)
